Organism: Homo sapiens
Source: LncTarD

Negatively regulated targets (1):
- SPNS2 (SPNS lysolipid transporter 2, sphingosine-1-phosphate): Cancer, transcriptional regulation, cell proliferation(-); PMID 34084281

Regulator (lncRNA or gene): LAPAS1
